Gene list: Birth Weight
Species: Homo sapiens
Database: Enrichr library DisGeNET
Set type: genes associated with a disease
Resource: https://www.disgenet.org

Genes (43):
ABCC9, ADCY5, ADRB1, AHR, AMZ1, ANK1, APOLD1, AS3MT, CDKAL1, CYP1A1, ENPP2, ESR1, FCGR2B, GNA12, HFE, HHIP, HMGA2, IGF1R, IGF2BP3, ITPR2, L3MBTL3, LCORL, LINC00908, MBL2, MTNR1B,
NRIP1, NT5C2, PEPD, PHF19, PLAC1, PLEKHA1, PON1, PTCH1, PTH1R, RABGAP1, RB1, SLC45A4, SREBF2, SUZ12P1, TENM4, XRCC1, YKT6, ZBTB7B
